sodium:potassium-exchanging ATPase complex
Mus musculus, Gene Ontology annotations

Sodium:potassium-exchanging ATPases are tetrameric proteins, consisting of two large alpha subunits and two smaller beta subunits. The alpha subunits bear the active site and penetrate the membrane, while the beta subunits carry oligosaccharide groups and face the cell exterior.

Identifier: GO:0005890
Synonyms: sodium/potassium-exchanging ATPase complex
Parent terms: is a cation-transporting ATPase complex; is a plasma membrane protein complex
Aspect: cellular component
Evidence codes: IBA biological aspect of ancestor; IDA direct assay; IEA electronic annotation; IMP mutant phenotype; ISO sequence orthology; ISS sequence or structural similarity

Genes annotated directly (12):
- Atp1a2 (ATPase, Na+/K+ transporting, alpha 2 polypeptide): part of, IBA; ISO; IEA
- Atp1a1 (ATPase, Na+/K+ transporting, alpha 1 polypeptide): part of, IBA; ISO; IEA
- Atp1b4 (ATPase Na+/K+ transporting, beta 4 polypeptide): part of, IEA
- Fxyd4 (FXYD domain-containing ion transport regulator 4): part of, ISS; ISO; IEA
- Atp1a3 (ATPase, Na+/K+ transporting, alpha 3 polypeptide): part of, IDA (part of cardiac muscle cell) PMID:19376779; ISO; IEA
- Atp4b (ATPase, H+/K+ exchanging, beta polypeptide): part of, IEA; IBA
- Atp1b2 (ATPase, Na+/K+ transporting, beta 2 polypeptide): part of, IEA; IBA; ISO
- Atp1b1 (ATPase, Na+/K+ transporting, beta 1 polypeptide): part of, IMP PMID:19683723; IEA; IBA; ISO
- Atp1a4 (ATPase, Na+/K+ transporting, alpha 4 polypeptide): part of, IBA; IEA; ISO
- Fxyd1 (FXYD domain-containing ion transport regulator 1): part of, ISS (part of heart; part of sarcolemma); ISS
- Fxyd2 (FXYD domain-containing ion transport regulator 2): part of, ISO; IEA
- Atp1b3 (ATPase, Na+/K+ transporting, beta 3 polypeptide): part of, IEA; IBA; ISO
